Organism: Macaca mulatta
Source: Gene Ontology annotations
Aspect: molecular function
Evidence codes: IEA electronic annotation

Genes annotated directly (3):
- FOXP3 (forkhead box P3): enables, IEA
- GATA6 (GATA binding protein 6): enables, IEA
- SPI1 (Spi-1 proto-oncogene): enables, IEA

GO term: NFAT protein binding
Binding to NFAT (nuclear factor of activated T cells) proteins, a family of transcription factors. NFAT proteins have crucial roles in the development and function of the immune system.
Identifier: GO:0051525
Synonyms: NFAT binding; nuclear factor of activated T cell protein binding
Parent terms: is a RNA polymerase II-specific DNA-binding transcription factor binding
